Organism: Escherichia coli K-12
Source: Gene Ontology annotations
Aspect: molecular function
Evidence codes: IBA biological aspect of ancestor; IDA direct assay; IEA electronic annotation

Genes annotated directly (1):
- trmO: enables, IDA PMID:25063302; IBA; IEA

GO term: tRNA (L-threonylcarbamoyladenosine(37)-C2) methyltransferase activity
Catalysis of the reaction: S-adenosyl-L-methionine + tRNA containing N6-threonylcarbamoyladenosine at position 37 = S-adenosyl-L-homocysteine + tRNA containing N6-methylthreonylcarbamoyladenosine at position 37.
Identifier: GO:0089715
Synonyms: tRNA (L-threonylcarbamoyladenosine(37)-C(2)) methyltransferase activity; tRNA (L-threonylcarbamoyladenosine37-C2-) methyltransferase activity; tRNA m6t6A37 methyltransferase activity
Parent terms: is a tRNA (adenine) methyltransferase activity
